# intrinsic apoptotic signaling pathway in response to DNA damage by p53 class mediator

Organism: Xenopus tropicalis
Source: Gene Ontology annotations
Aspect: biological process
Evidence codes: IBA biological aspect of ancestor

The series of molecular signals in which an intracellular signal is conveyed to trigger the apoptotic death of a cell. The pathway is induced by the cell cycle regulator phosphoprotein p53, or an equivalent protein, in response to the detection of DNA damage, and ends when the execution phase of apoptosis is triggered.

Genes annotated directly: involved in, IBA (8):
cdip1 chn2 hipk1 hipk2 tp53 tp63 tp73 uri1

Identifier: GO:0042771
Parent terms: is a intrinsic apoptotic signaling pathway in response to DNA damage; is a intrinsic apoptotic signaling pathway by p53 class mediator
